Transcription factor: NFKB2 (nuclear factor kappa B subunit 2)
Species: Homo sapiens
Database: ChEA3 tissue library, lymphatic
Content: genes co-expressed with the factor in samples of this tissue

Co-expressed genes (300):
INO80E, AKAP17A, RASAL3, SH2B1, FBRS, KMT2B, SNRNP70, HDAC10, TRAPPC14, TRAF1, PIANP, IRF3, DDX51, BICRA, CLK2, KLHDC4, PPP6R2, SAFB2, TYSND1, FHIP2B, ARHGEF1, SIRT7, TAFAZZIN, CSNK1D, ZNF513,
GRIPAP1, PITPNM1, BICDL1, ZMIZ2, PELP1, AHSA2P, NSUN5P1, RP4-816N1.8, ANKRD13D, FLYWCH1, TUBGCP6, FBRSL1, MAPK8IP3, ABHD17A, DCAF15, NTN5, EEIG1, CDK11A, LRP5L, ZBTB48, CSNK1G2, ATP13A1, TSC22D4, CCDC88B, RELB,
TNK2, ZNF783, POLRMT, USF2, SBNO2, FMNL1, SYMPK, MAP3K10, EML3, TMEM86B, GTPBP6, GIGYF1, BTN3A1, CAPN10, EVL, PASK, MLLT6, TRIM66, NLRP1, ZNF276, R3HDM4, STAT6, RALGDS, ANO9, CBX7,
RP11-274B21.4, CCM2, WAS, LEMD2, NFATC2IP, RP11-231C14.4, CDK11B, SETD1A, NPIPB11, PRKD2, DCAF8, RXRB, FAM229A, SRRT, CCNL2, NISCH, PPP6R1, LENG8, OGFR, POU5F1P3, D2HGDH, STX16, SIN3B, ACIN1, IL11RA,
ZNF707, JMJD7-PLA2G4B, CARMIL2, CACTIN, FIZ1, BTBD2, PRR14, ANAPC2, RBM6, ASXL1, PABPN1, DNM2, MINK1, POU6F1, FBXL6, PRKRIP1, DUS1L, PHRF1, SLC12A9, TRADD, FCHSD1, ERCC5, FBXO44, MAP4K1, GDPD3,
WASH2P, MAP3K14, KHNYN, SF3A2, AC004985.12, ZNF76, TTLL3, FASTK, CYBA, CBLN3, RNPEPL1, TBC1D17, CYTH1, LRCH4, KIFC2, AKAP8L, EHBP1L1, SNAPC4, ULK3, DENND4B, PILRB, ANKK1, CRTC2, FBXO46, WDR91,
IKBKB, ATAD3B, NPIPB5, MRNIP, FAM193B, MT-CO1, LETMD1, TBKBP1, MSL3, ARRDC2, NPEPL1, AGER, POLM, GRK2, PUS1, CARS2, ARHGAP45, MTERF4, GSDMB, CPSF4, IFFO1, NPIPA1, ABHD16B, MYPOP, SLC26A11,
JADE2, CDK5RAP3, WASH6P, GLI4, REXO1, UPK3BL1, NLRC5, RNF44, CPT1B, RAB11FIP4, RANBP3, CCDC61, MOGS, ENTR1, TMEM259, CNOT3, INPPL1, RSAD1, TRIM11, GMEB2, FAM78A, CIRBP, ZFTRAF1, WNT10A, RP11-274B21.3,
TNFRSF14, SGSM2, U2AF2, PLEKHG2, ZC3H18, PPP1R12C, UBQLNL, GOLGA8A, OR10AH1P, CAPS, MRPS25, ZBTB40, DRD4, RASA4CP, TIGIT, PABPC1L, CC2D1A, TLE5, FBXW4, OGT, MEN1, WHRN, RNF220, BCL3, KRI1,
ENGASE, FNBP4, CPSF7, UBE2G2, CTA-963H5.5, PNMA3, RP4-669L17.8, ZNF692, CTBP1, PMS2CL, INTS15, DAZAP1, INTS6L, MIGA2, FBXO41, SF1, RP11-397E7.4, GDI1, PARP12, RP11-347C12.12, MAP2K2, PPAN, CHKB, MBD6, LMF2,
POFUT2, DENND1C, RNF31, CH507-9B2.9, STX16-NPEPL1, SAP25, ASIC3, NFKBIE, RP11-1070B7.2, BPIFA4P, TRAPPC12, CHKB-CPT1B, BRD9, FUS, FZR1, ZNF672, LOC440461, NSUN5P2, KLHL17, AMDHD2, FAM131B, KCNAB3, NFKBIB, GOLGA8B, DNAJB2,
WDR6, BTN3A3, STK11, VPS4A, CC2D1B, PPM1M, RP11-2C24.9, GET4, TRMT1, MZF1, DEF6, MARCHF9, TAF1C, DNHD1, HCG4P11, CSK, ZNF865, SLC25A28, VARS2, PRSS53, PTGES2, MED25, ATXN2L, RHOT2, PPIL2
